COMPARTMENTS Curated Protein Localization Evidence Scores
Organism: Homo sapiens
Source: Harmonizome
protein subcellular localization evidence scores by manual literature curation

sperm mitochondrial sheath: AK2
  The tightly packed helical sheath of ATP-producing mitochondria restricted to the midpiece of the sperm flagellum. (Gene Ontology, GO_0097226)
catenin complex: APC2, CTNNA1, CDH2, JUP, CTNNB1, CDH1
  Complex of peripheral cytoplasmic proteins (alpha-, beta- and gamma-catenin) that interact with the cytoplasmic region of uvomorulin/E-cadherin to connect it to the actin cytoskeleton. (Gene Ontology, GO_0016342)
succinate-coa ligase complex: SUCLG2, SUCLG1
  A heterodimeric enzyme complex, usually composed of an alpha and beta chain. Functions in the TCA cycle, hydrolyzing succinyl-CoA into succinate and CoA, thereby forming ATP or GTP. (Gene Ontology, GO_0042709)
multivesicular body membrane: RAB27A, RAB27B, NDFIP2, PMEL
  The lipid bilayer surrounding a multivesicular body. (Gene Ontology, GO_0032585)
platelet alpha granule membrane: SPARC, SELP, ITGA2B, ITGB3, CD36, CD9
  The lipid bilayer surrounding the platelet alpha granule. (Gene Ontology, GO_0031092)
viral factory: BICD1
  An intracellular compartment in a host cell which increases the efficiency of viral replication and/or assembly, and shields the virus from host defenses. Viral factories can be either cytoplasmic or nuclear and often arise from extensive rearrangement of host cell cytoskeletal and/or cell membrane compartments. (Gene Ontology, GO_0039713)
preribosome, small subunit precursor: NOP14, UTP20, RRP1, FTSJ3, RRP1B
  A preribosomal complex consisting of 20S pre-rRNA, ribosomal proteins including late-associating small subunit proteins, and associated proteins; a precursor of the eukaryotic cytoplasmic small ribosomal subunit. (Gene Ontology, GO_0030688)
cytoplasmic cyclin-dependent protein kinase holoenzyme complex: CCNY, CDK14
  Cyclin-dependent protein kinase (CDK) complex found in the cytoplasm. (Gene Ontology, GO_0000308)
host cell cytoplasm: AQP1, BICD1
  The cytoplasm of a host cell. (Gene Ontology, GO_0030430)
actomyosin, actin portion: ACTC1
  The actin part of any complex of actin, myosin, and accessory proteins. (Gene Ontology, GO_0042643)
nuclear stress granule: TIA1
  A dense aggregation in the nucleus composed of proteins and RNAs that appear when the cell is under stress. (Gene Ontology, GO_0097165)
inner acrosomal membrane: EQTN, CD46, TMEM190
  The acrosomal membrane region that underlies the acrosomal vesicle and is located toward the sperm nucleus. This region is responsible for molecular interactions allowing the sperm to penetrate the zona pellucida and fuses with the egg plasma membrane. (Gene Ontology, GO_0002079)
smooth endoplasmic reticulum membrane: HSD3B1, HSD3B2, STX17, TTYH1
  The lipid bilayer surrounding the smooth endoplasmic reticulum. (Gene Ontology, GO_0030868)
isoamylase complex: AGL
  A protein complex whose composition varies amongst species; in rice it probably exists in a homo-tetramer to homo-hexamer form and in Gram-negative bacteria as a dimer. Functions in the hydrolysis of alpha-(1,6)-D-glucosidic branch linkages. (Gene Ontology, GO_0043033)
serine protease inhibitor complex: SERPINA5
  A heterodimeric protein complex that contains a serine protease inhibitor and a protease; formation of the complex inhibits serine protease activity. (Gene Ontology, GO_0097180)
myosin i complex: MYO1C
  A myosin complex containing a class I myosin heavy chain and associated light chains; myosin I heavy chains are single-headed, possess tails of various lengths, and do not self-associate into bipolar filaments; myosin I complexes are involved in diverse processes related to membrane traffic and cell movement. (Gene Ontology, GO_0045160)
melanosome membrane: GPR143, OCA2, TH, TYRP1
  The lipid bilayer surrounding a melanosome. (Gene Ontology, GO_0033162)
barr body: MACROH2A2, MACROH2A1, H2AC11, SMCHD1
  A structure found in a female mammalian cell containing an unpaired X chromosome that has become densely heterochromatic, silenced and localized at the nuclear periphery. (Gene Ontology, GO_0001740)
cleavage body: DDX1, CSTF2
  A nuclear body that contains proteins involved in pre-mRNA 3'-end cleavage and polyadenylation, such as DDX1, CSTF2 and CPSFs, as well as the transcription factors TFIIE and TFIIF. Cleavage bodies are localized adjacent to Cajal bodies and are involved in mRNA3'-end processing. (Gene Ontology, GO_0071920)
piccolo nua4 histone acetyltransferase complex: KAT5, EPC1, ING3, EPC2
  A heterotrimeric H4/H2A histone acetyltransferase complex with a substrate preference of chromatin over free histones. It contains a subset of the proteins found in the larger NuA4 histone acetyltransferase complex; for example, the S. cerevisiae complex contains Esa1p, Yng2p, and Epl1p. (Gene Ontology, GO_0032777)
scrib-apc-beta-catenin complex: SCRIB, CTNNB1
  A protein complex that contains the Scribble protein (a cell polarity determinant), the tumor suppressor protein adenomatous polyposis coli (APC), and beta-catenin; may be involved in the control of cell proliferation. (Gene Ontology, GO_0034750)
torc1 complex: TTI1, MTOR, RPTOR, TELO2
  A protein complex that contains at least TOR (target of rapamycin) and Raptor (regulatory-associated protein of TOR), or orthologs of, in complex with other signaling components. Mediates the phosphorylation and activation of S6K. In Saccharomyces, the complex contains Kog1p, Lst8p, Tco89p, and either Tor1p or Tor2p. (Gene Ontology, GO_0031931)
rna-directed rna polymerase complex: TENT2
  A protein complex that possesses RNA-directed RNA polymerase activity. (Gene Ontology, GO_0031379)
granulocyte macrophage colony-stimulating factor receptor complex: CSF2RB
  The heterodimeric receptor for granulocyte macrophage colony-stimulating factor. (Gene Ontology, GO_0030526)
cytosolic aryl hydrocarbon receptor complex: AHR
  An aryl hydrocarbon receptor complex found in the cytosol, in which the ligand-binding subunit AhR is not bound to ligand; consists of AhR, two molecules of HSP90, the protein kinase c-Src, and the immunophilin XAP2/AIP. (Gene Ontology, GO_0034752)
interleukin-1 receptor complex: IRAK1, TOLLIP
  A protein complex that binds interleukin-1; comprises an alpha and a beta subunit. (Gene Ontology, GO_0045323)
b cell receptor complex: CD79A, CD79B, SYK
  An immunoglobulin complex that is present in the plasma membrane of B cells and that in its canonical form is composed of two identical immunoglobulin heavy chains and two identical immunoglobulin light chains and a signaling subunit, a heterodimer of the Ig-alpha and Ig-beta proteins. (Gene Ontology, GO_0019815)
interleukin-13 receptor complex: IL13RA1
  A protein complex that binds interleukin-13; consists of two chains, interleukin-13 receptor alpha1 chain and interleukin-4 receptor alpha chain. (Gene Ontology, GO_0005898)
ciliary neurotrophic factor receptor complex: IL6ST
  A protein complex that acts as a receptor for the cytokine ciliary neurotrophic factor (CNTF). In humans the receptor complex is a hexamer composed of two molecules each of CNTF and CNTFR and one molecule each of gp130 and LIFR. (Gene Ontology, GO_0070110)
macrophage migration inhibitory factor receptor complex: CD74
  A protein complex that binds macrophage migration inhibitory factor. Comprises CD74 and CD44 cell surface proteins. (Gene Ontology, GO_0035692)
